Organism: Caenorhabditis elegans
Source: WormBase phenotype annotations

Genes whose perturbation gives this phenotype (2):
- mec-7 (Tubulin beta-1 chain): (allele) WBPaper00052855
- unc-16 (JNK-interacting protein): (allele) WBPaper00052855

Phenotype: ribosome localization variant
Any variation in the subcellular localization of the ribosome compared to control. The ribosome is an intracellular organelle, about 200 A in diameter, consisting of RNA and protein. It is the site of protein biosynthesis resulting from translation of messenger RNA (mRNA).
Identifier: WBPhenotype:0002477
Synonyms: ribosome distribution variant
Parent terms: is a cell component localization variant
